# KLF10 (KLF transcription factor 10)

Organism: Homo sapiens
Source: ChEA3 tissue library, innate immunity
Content: genes co-expressed with the factor in samples of this tissue

Co-expressed genes (300):
ZFP36, NR4A2, BHLHE40, NR4A1, FOSB, ZNF331, NRARP, RARA, PER1, PHACTR1, KLF4, OXCT2P1, RGS1, CSRNP1, RP11-253I19.4, CCNL1, MNT, EGR1, CHMP1B, PRMT2IP, USP36, TAMALIN, CHMP4BP1, RGS17P1, TRMT6,
FOS, MIDN, CHD1, HSPE1P26, PLEKHM1P1, GZF1, MEF2D, MYADM, KDM6B, IER2, RP11-9M16.3, JMJD1C, JOSD1, LTB4R2, AC104650.1, SH2B3, C17orf107, RRN3P2, RASSF5, ITPRIP, HNRNPA1P49, CLK1, KLF6, DUSP1, HIC1,
KLF2, TAGAP, MCL1, ZBTB21, ADNP2, STK17B, PLEKHG2, TOB1, PER2, NLRP3, ZNF800, FBXW4P1, JUNB, RASGRP2, TLE3, HBEGF, RCOR1, TENT4B, MOAP1, RP1-99E18.2, EGR4, AMPD2, JUN, ZNF628, SF1,
SGK1, RELT, NAF1, CHRAC1, CNTF, AKIRIN2, EP300, MS4A4E, CHRM4, MRPL37P1, ERMN, TRIB1, S1PR3, EGR3, SYAP1, SNAI1, TMC8, CASQ1, CREBBP, ENHO, RP11-168J18.6, MSL2, AC092881.1, DNAH1, PDPK2P,
MAML3, PRDX3P1, AC125232.1, MICAL2, KLF3, TAS1R1, NDEL1, RASGEF1B, PURB, USP3, MAFF, AREG, CH507-42P11.8, PELI2, EGR2, CASP9, CASKP1, HAPSTR1, HMGN1P3, LEKR1, GALR2, NFKBIZ, ATXN7, RBM39, CD55,
ZNF503, RP11-392A14.9, AC141586.5, MPP7, CCDC59, LRP5L, EIF2A, PRDM1, TUT7, P2RX1, PRMT9, RFX1, RP13-228J13.6, DENND1A, OTUD1, C5orf58, CXCR4, FAM193A, RGL4, ATXN2L, RP11-427P5.3, NBPF10, PTPRE, SETD1A, RP11-437B10.1,
KBTBD8, VIPR1, GNA13, SPTY2D1, ZXDC, DDIT3, SPOPL, NANOGP4, FOSL2, U2AF1, RRP12, JARID2, PPRC1, ATG2A, CIDEB, AKAP8, MYO15B, POM121, FBXW7, TATDN2P2, AKAP13, RP13-228J13.8, ZBTB1, CIMAP1C, CYSLTR2,
CCNH, GABARAPL1, HIVEP3, ABC13-47488600E17.1, PIGA, PPAN-P2RY11, BRD2, AC009302.2, CCDC88C, BCLAF1, GPR183, USP32P3, BRD4, AIFM3, HACD4, SIRT1, MTCO1P42, ATF4, RNF44, BICD1P1, FBRS, TOP1MT, RP1-229K20.5, PRKCB, ARID3B,
TSPOAP1, ADGRG3, HCFC1, ERVK3-1, SRSF6, MYLIP, PLB1, INTS6L, SERTAD2, JUND, RP11-206L10.2, KLHL15, SH3BP2, AKNA, RIOK1, MT-ND1, CFAP144P2, EEIG2, DAZAP2, RP11-793H13.12, LENG8, ATP5MC1P1, ERF, PPP1R15A, IRF2BP2,
DUSP6, ARHGEF6, ZFC3H1, SCAF8, TMEM88, SATB1, SYF2P2, RBM38, NECAP1, KCND1, WAC, RREB1, SIGLEC22P, ZBTB43, ERCC1, RPL9P29, FOSL1, SRCAP, SIGLEC20P, CNOT2, JMJD6, PPP4R3A, ARL4A, ALG13, TRA2B,
CTSLP8, NPM1P26, KCNC3, PTGER4, MTCO3P29, KRR1P1, MAPK1IP1L, BTG2, DELE1, CD1D, RABGGTB, RP13-104F24.1, CTB-75G16.1, LRRC70, COL6A4P2, BRPF1, GP6, SPEN, ARL4C, ZBTB7A, RARG, QTGAL, SMG1P2, UBE2D3, SKIL,
TET3, RASGRP4, SRRM2, CA5BP1, CLEC12B, MTND4P15, CSF3R, FGFRL1, ARHGEF1, SYTL1, RP11-958N24.1, ZNF469, RNF138, ZNF335, SEMA3F, SLC10A2, SFSWAP, AC006195.2, RP11-170L3.2, FAM157A, ADGRE5, ZNF236, HNRNPA1P68, TRERF1, CWC25
